# dnqx

Organism: Homo sapiens
Source: DSigDB
Evidence: PubChem bioassay activity

Targets (6):
- ARSA (arylsulfatase A): Potency 8.4921 uM
- FASN (fatty acid synthase): IC50 6.88 uM; IC50 8.63 uM
- GBA1 (glucosylceramidase beta 1): Potency 8.9125 uM; Potency 12.5893 uM; Potency 14.1254 uM
- GMNN (geminin DNA replication inhibitor): Potency 6.5131 uM
- HCRTR1 (hypocretin receptor 1)
- HPGD (15-hydroxyprostaglandin dehydrogenase): Potency 31.6228 uM
